Gene list: RNA 7-methylguanosine cap binding (GO:0000340)
Species: Drosophila melanogaster
Database: FlyEnrichr library GO Molecular Function 2018
Set type: genes annotated to a Gene Ontology molecular function

Genes (11):
Cyfip, Dcps, eIF4E1, eIF4E3, eIF4E4, eIF4E5, eIF4E6, eIF4E7, eIF4EHP, eIF4G1, eIF4G2
